Organism: Homo sapiens
Source: Enrichr library Rummagene kinases
Set type: gene sets mined from supplementary tables of open-access papers
Resource: https://rummagene.com/

Genes (38):
- ABL2 (ABL proto-oncogene 2, non-receptor tyrosine kinase)
- ACVR1 (activin A receptor type 1)
- ACVR1B (activin A receptor type 1B)
- ADGRA2 (adhesion G protein-coupled receptor A2)
- AKT1 (AKT serine/threonine kinase 1)
- AKT2 (AKT serine/threonine kinase 2)
- AKT3 (AKT serine/threonine kinase 3)
- ALK (ALK receptor tyrosine kinase)
- ALOX12B (arachidonate 12-lipoxygenase, 12R type)
- AMER1 (APC membrane recruitment protein 1)
- ANKRD11 (ankyrin repeat domain 11)
- APC (APC regulator of Wnt signaling pathway)
- APCDD1 (APC down-regulated 1)
- AR (androgen receptor)
- ARAF (A-Raf proto-oncogene, serine/threonine kinase)
- ARFRP1 (ARF related protein 1)
- ARID1A (AT-rich interaction domain 1A)
- ARID1B (AT-rich interaction domain 1B)
- ARID2 (AT-rich interaction domain 2)
- ARID5B (AT-rich interaction domain 5B)
- ASXL1 (ASXL transcriptional regulator 1)
- ASXL2 (ASXL transcriptional regulator 2)
- ATF1 (activating transcription factor 1)
- ATM (ATM serine/threonine kinase)
- ATR (ATR checkpoint kinase)
- ATRX (ATRX chromatin remodeler)
- AURKA (aurora kinase A)
- AURKB (aurora kinase B)
- AXIN1 (axin 1)
- AXIN2 (axin 2)
- AXL (AXL receptor tyrosine kinase)
- B2M (beta-2-microglobulin)
- BACH1 (BTB domain and CNC homolog 1)
- BAP1 (BRCA1 associated deubiquitinase 1)
- BARD1 (BRCA1 associated RING domain 1)
- BBC3 (BCL2 binding component 3)
- BCL10 (BCL10 immune signaling adaptor)
- BCL2 (BCL2 apoptosis regulator)

Set: PMC10243386-IANN A 2218104 SM2769.doc-0-ABL1 ABL1
Study: PMC10243386
